abnormal branching involved in ureteric bud morphogenesis
Mus musculus, Mouse Genome Informatics, Mammalian Phenotype annotations of single-gene genotypes

anomaly in the process in which the branching structure of the ureteric bud is generated and organized

Identifier: MP:0010981
Synonyms: abnormal ureteric bud branching
Parent terms: is a abnormal ureteric bud morphology
Child terms with annotated genes: impaired branching involved in ureteric bud morphogenesis (41)

Genes whose perturbation gives this phenotype (7):
- Gpc3 (glypican 3): Gpc3<tm1Fil>/Y PMID:10402475
- Mmp17 (matrix metallopeptidase 17): Mmp17<tm1Ski>/Mmp17<tm1Ski> PMID:21347258
- Plxnb1 (plexin B1): Plxnb1<tm1.1Ltam>/Plxnb1<tm1.1Ltam> PMID:21035938; Plxnb1<tm1Rkun>/Plxnb1<tm1Rkun> PMID:18799546
- Ret (ret proto-oncogene): Ret<tm1Cos>/Ret<tm1Cos> PMID:8674430
- Spry1 (sprouty RTK signaling antagonist 1): Spry1<tm1.1Jdli>/Spry1<tm1.1Jdli> PMID:15691764
- Tcf21 (transcription factor 21): Tcf21<tm1Jrt>/Tcf21<tm1Jrt> PMID:10572052
- Trps1 (transcriptional repressor GATA binding 1): Trps1<tm1Ymur>/Trps1<tm1Ymur> PMID:19820125

Further genes annotated to more specific terms (38):
- Atmin (ATM interactor)
- Bag6 (BCL2-associated athanogene 6)
- Bcl2 (B cell leukemia/lymphoma 2)
- Btbd7 (BTB domain containing 7)
- Cdh4 (cadherin 4)
- Ctnnbip1 (catenin beta interacting protein 1)
- Dchs1 (dachsous cadherin related 1)
- Dlg1 (discs large MAGUK scaffold protein 1)
- Emx2 (empty spiracles homeobox 2)
- Fat4 (FAT atypical cadherin 4)
- Fgf7 (fibroblast growth factor 7)
- Fgfrl1 (fibroblast growth factor receptor-like 1)
- Foxd1 (forkhead box D1)
- Fras1 (Fraser extracellular matrix complex subunit 1)
- Gdf11 (growth differentiation factor 11)
- Gdnf (glial cell line derived neurotrophic factor)
- Gen1 (GEN1, Holliday junction 5' flap endonuclease)
- Gfra1 (glial cell line derived neurotrophic factor family receptor alpha 1)
- Greb1l (growth regulation by estrogen in breast cancer-like)
- Grem1 (gremlin 1, DAN family BMP antagonist)
- Hs2st1 (heparan sulfate 2-O-sulfotransferase 1)
- Ilk (integrin linked kinase)
- Itga8 (integrin alpha 8)
- Kif26b (kinesin family member 26B)
- Lama5 (laminin, alpha 5)
- Lgr4 (leucine-rich repeat-containing G protein-coupled receptor 4)
- Lrp4 (low density lipoprotein receptor-related protein 4)
- Mmp14 (matrix metallopeptidase 14 (membrane-inserted))
- Notch2 (notch 2)
- Npnt (nephronectin)
- Parva (parvin, alpha)
- Pax2 (paired box 2)
- Pbx1 (pre B cell leukemia homeobox 1)
- Plxnb2 (plexin B2)
- Sall1 (spalt like transcription factor 1)
- Six2 (sine oculis-related homeobox 2)
- Wnt11 (WNT family member 11)
- Wnt9b (WNT family member 9B)
